Transcription factor: WRKY33 (WRKY DNA-binding protein 33) (part 2 of 3)
Species: Arabidopsis thaliana
Database: UniBind robust binding sites
Method: ChIP-seq peaks with a well-placed motif match, within 1000 bases of a transcription start site

Genes with a site, most supported first, continued:
AT4G31985, AT4G32000, AT4G32105, AT4G32285, SD2-5, AT4G32630, PC-MYB1, AT4G33140, AT4G33160, SLOMO, PME44, AT4G08775, FAB1A, AT4G33420, BAK1, AT4G33440, AT4G33760, AT4G33920, SSN2, AT4G34035, PAB2, UGT73B2, AT4G34139, AT4G34180, EDA9,
CAD5, ALDH3I1, XLG2, AT4G34450, AGB1, AT4G34480, GATA3, AT4G34690, AT4G34695, CIB22, AT4G34800, AT4G34810, AT4G35070, PIP3, AT4G35110, AT4G35170, AT4G09115, AT4G09125, LOG5, AT4G35240, RKD5, PLDDELTA, AT4G35985, AT4G35987, CSDP1,
AT4G36032, AT4G36120, AT4G36130, AT4G09305, AT4G36640, AT4G36660, GBF1, HOS3-1, AT4G36860, AT4G09395, RAP2.10, AT4G37030, PLP1, AT4G37100, AT4G09495, CYP81H1, BRU6, KAI2, AT4G37480, AT4G37550, NPY5, AT4G09515, ACA2, AT4G37710, AT4G09665,
HAT22, mtHsc70-1, AT4G38060, AT4G38062, sks9, AT4G38520, AT4G38540, AT4G38545, AT4G38550, GRP2, AT4G38840, SAUR15, EDS5, BZS1, VHA-A3, AT4G39170, AT4G39230, AT4G39235, AT4G39530, SK2, AT4G09885, AT4G09895, AT4G09915, MIPS1, AT4G39838,
RABH1c, AT4G40020, AT4G40040, AT4G40042, AT5G00745, LAX1, LECRKA4.1, LECRKA4.2, CIPK15, SAUR21, AT5G01950, AT5G01960, SIS, NAK, MYB3R-5, AT5G02330, AT5G00840, DAU1, PLL2, AT5G02570, AT5G02615, ANK1, Cand6, GSTL1, CDL1,
AT5G02860, AT5G03010, AT5G03204, DIP2, LAC11, AT5G00910, AT5G03320, AT5G03355, AT5G03370, AT5G03380, AT5G03390, AT5G03435, AT5G03480, AT5G03490, EXO70A1, AT5G03580, AT5G03590, TRM28, AT5G00935, HSFA3, AT5G03870, AT5G04020, AT5G04030, SDP1, GYRB2,
GLU1, CYP84A4, ZAT6, CYP77A4, AT5G05085, AT5G05430, AT5G01055, FAD8, PIRL1, UGT76C2, LBD33, AT5G06260, AT5G06265, LOG7, AT5G06560, AT5G06740, AT5G06810, PGIP1, WRKY26, Tudor1, GRP19, AT5G07770, AT5G08230, AT5G08350, AT5G08650,
AT5G08660, AT5G01565, AT5G01575, MIR166d, AT5G09630, SCPL19, MGT7, IDL3, PROPEP4, AT5G10150, AT5G10290, MES5, KAC1, RBK1, GTE2, AT5G10560, AT5G01795, CYP81K2, AT5G01815, AT5G10690, AT5G10695, AT5G10820, AT5G10830, AT5G11000, SYTD,
AT5G11250, AT5G11650, AT5G11700, AT5G11710, AT5G01885, AT5G11850, AT5G11910, AT5G11970, AT5G11975, AT5G12043, AT5G12300, AT5G12340, AT5G12440, CPK7, AT5G01965, AT5G13360, IQD11, AAC2, AT5G13500, AGL15, PPH, AT5G13810, TBP1, AT5G02145, HEMG2,
AT5G14290, CXE16, EMB3137, RGLG2, AT5G02265, SK13, AT5G14710, AT5G14730, SAG101, AT5G14980, AT5G15050, AT5G15190, HB30, GASA4, AT5G15260, AT5G15265, AT5G15340, EDL1, AT5G16070, AAE5, AT5G16375, PFA-DSP5, AT5G17000, AT5G17110, NAC086,
AT5G02805, TRP1, AT5G18150, AT5G18310, AT5G18460, PGSIP6, CHR17, AT5G18630, AT5G18760, AT5G18770, AT5G18910, AT5G18920, LUL3, AT5G02955, AT5G19120, APL1, AT5G19230, AT5G19240, AT5G19290, AT5G19300, AT5G19440, CDPK19, NUDT20, ROPGEF10, GONST4,
RPT6A, HBP5, SPX1, DIN10, AT5G03135, EFR, AT5G21070, AT5G21950, AT5G21970, AT5G22270, AT5G22315, AT5G22450, AT5G22540, AT5G22545, alpha-ADR, AT5G22780, AT5G22890, CHX9, AT5G22920, MYB37, AT5G23510, AT5G23520, SQE6, AT5G24165, AT5G24240,
SOS3, MEB2, SS1, BGLU32, AT5G03785, AT5G24610, BIN4, AT5G24640, AT5G24650, AT5G03815, LSU2, AT5G24870, AT5G25050, CYP71B14, AT5G25260, AT5G25820, IAA28, RLP52, WRKY50, AT5G26180, MSS1, AT5G26731, IREG3, RLP53, AT5G27220,
AT5G27760, AT5G04495, AT5G27765, AT5G28160, AT5G04795, AT5G28630, AT5G28830, AT5G32450, AT5G35200, AT5G35370, AT5G35375, AT5G05265, CYP71B8, SAP, AT5G36920, AT5G37480, AT5G37485, AT5G37490, AT5G37540, GSR 1, SOS4, AT5G38210, AT5G38340, AT5G05865, AT5G38900,
AT5G38905, AT5G38990, AT5G39010, AT5G39090, AT5G39390, PTEN1, AT5G39430, AT5G39580, NAC6, AT5G05995, AT5G39670, AT5G39770, TRX2, AT5G39990, GRXC2, SIP1, AT5G06075, AT5G40540, LHT1, AT5G40960, AT5G40970, AT5G40981, DRB5, AT5G41100, AT5G41120,
AT5G41140, AT5G41280, AT5G41401, BEL1, AT5G06185, AT5G41730, AT5G41740, AT5G41750, AT5G41761, AT5G06205, CIP1, MIR166e, AT5G41908, BG_PPAP, AT5G42110, AT5G06285, AT5G42140, AT5G42330, CML37, AT5G06305, AT5G42440, AOS, AT5G42830, TRX3, RD21B,
AT5G43064, AT5G43100, ZF3, AT5G43175, AT5G06505, AT5G06515, AT5G43440, AT5G43550, AT5G44080, AT5G44090, RLT2, ALA2, AT5G44290, AT5G44320, AT5G44330, AT5G44380, DUR, AT5G06595, AT5G06615, AT5G44590, AT5G44910, AT5G45000, PP2-A7, NPR3, AT5G45220,
RPS4, RRS1, MIR168b, AT5G45410, maMYB, AT5G45430, AT5G45640, AT5G45780, AT5G06775, PTR3, AT5G46080, AT5G46260, AT5G46295, AT5G46325, FLS2, AT5G46510, AT5G46580, NAC096, UBP21, HB-7, AT5G06885, AT5G46910, AT5G47050, ASG7, AT5G47700,
AT5G47710, AT5G07025, AT5G47730, CCR4, AT5G47860, RABA4C, AT5G47970, BBX8, BIR1, ATGLR1.2, GLR1.3, sks3, AT5G48540, AT5G48605, HRB1, AT5G49280, GATA16, AAP6, AT5G49760, AT5G07465, AT5G49780, UBC33, ERD1, AT5G07735, AT5G51180,
AT5G51260, AT5G51380, AT5G51400, AT5G51570, AT5G07825, AT5G51830, AT5G52010, HDG7, CYP715A1, AT5G52790, MIR870, AT5G52800, AT5G52840, MAKR5, AT5G52882, AT5G52930, AT5G53030, AT5G53050, SPDS3, AT5G53320, AT5G53330, AT5G07975, AT5G53360, AT5G07995, AT5G53486,
AT5G08065, AT5G54170, PTAC15, AT5G54300, AT5G54620, Fh5, TSB1, SGP1, AT5G54850, AT5G54855, AT5G54860, MYB120, AT5G55055, AT5G55060, AT5G55100, VTC5, AT5G55560, AT5G55980, AT5G56075, AT5G56260, ATCRT1, AT5G56350, AT5G56452, AT5G56520, HAG2,
AT5G56745, AT5G08675, AT5G56960, ckl12, AT5G57040, ATLIG4, PSD2, AT5G57230, VDAC4, AT5G57510, XTH25, AT5G08735, COL5, AT5G08775, P1R1, AT5G08830, MES18, NET4A, AT5G58375, AT5G58412, EXO70B1, AT5G58530, TRM31, AT5G58640, PSY1,
AT5G58660, AT5G58680, PLC4, CRCK1, HAI1, AT5G08900, AT5G08905, AT5G59260, AT5G59410, ORP3C, AT5G59450, RDUF2, AT5G59680, AT5G59770, AT5G08945, AT5G59930, AT5G60260, AT5G60265, LecRK-I.9, AT5G60310, ALP, MIR391, AT5G60470, AT5G60580, AT5G08970,
ABCG28, AT5G60750, ABCF1, RLK1, COBL5, RPA70D, EXO70E2, AT5G61260, AT5G61330, AT5G61370, AT5G61390, AT5G61400, APC1, SLK2, BAG2, AT5G62200, GT18, AT5G09055, BAG7, AT5G62440, AT5G62460, MYB96, AT5G62610, AT5G62620, GTR2,
AT5G62710, AT5G63170, emb2746, AT5G09165, AT5G63490, AT5G63500, GAMMA CAL1, GSA1, AT5G63640, SNRK2.5, PDF2.5, SPT42, UVR8, SAL2, PI-4KBETA1, EXL2, GCH, AGP1, AT5G64395, AT5G64400, AT5G64540, AT5G64550, FAS2, AT5G64650, IDL2,
AT5G09265, WRKY51, ABCF5, AT5G64850, PROPEP2, AT5G65130, PLAT3, AT5G65180, AT5G65225, AT5G65260, RABA4a, GRF8, AT5G65440, AT5G65470, AT5G65600, AT5G65820, AT5G65880, AT5G66080, AT5G66090, ARO2, NAC105, AT5G66390, AT5G66480, AT5G66490, AT5G66675,
AT5G66720, AT5G09695, IDD1, AT5G09705, AT5G66770, AT5G66860, ASL1, AT5G66890, AT5G09845, AT5G67220, IRX14-L, SKIP2, AT5G67340, AT5G67350, AT5G67410, NPY3, AT5G67455, AT5G67460, FH6, AT5G67630, NGA3, AT1G01170, AT1G01180, AT1G04013, AT1G01260,
AT1G01300, UGT72B3, AT1G01440, AT1G01448, ACS2, AT1G01490, AT1G01570, PIP1C, SPPL4, BSK4, ADF11, AT1G04063, AT1G01800, ARK2, AT1G02040, NAC005, GA2OX6, ARFD1B, AT1G04117, AT1G04123, AT1G02670, AT1G02810, NLA, AT1G04147, RALF1,
LPA1, GSTF6, NET1D, AT1G03230, AT1G03260, AT1G03270, AT1G03400, BSU1, AT1G03457, NET3A, AT1G03610, AT1G03650, AT1G03660, AT1G03743, AT1G03746, SWI2, AT1G04213, AT1G03820, ADK1, PCS2, AT1G04040, AT1G04237, ABCC5, AT1G04230, RPS15,
AT1G04490, TPR4, AT1G04540, KAB1, AT1G04770, AT1G04778, AT1G04790, PFA-DSP1, EFE, AT1G05140, AT1G04337, AT1G05340, AT1G05370, AT1G05450, chr31, NTMC2T2.1, 5PTASE13, AT1G04403, AT1G05870, AT1G05894, AT1G05960, STO, AT1G06045, AT1G06070, AT1G06135,
EMB1444, ACX3, AT1G04477, AT1G06510, AT1G06515, GPAT1, PMD2, AT1G04487, AT1G06650, AT1G04493, AT1G06700, GAUT6, AT1G04517, AT1G04523, AT1G06860, Plsp2A, AT1G06980, EXO70B2, SLP1, AT1G07030, AT1G07128, STN1, AT1G07135, AT1G07175, AT1G07210,
AT1G04583, AT1G07473, AT1G07476, AT1G07485, RTFL3, AT1G07520, AT1G07550, AT1G07560, MT1C, AT1G07660, ATMPK13, ACA7, AT1G08210, NVL, AT1G08315, AT1G08350, AT1G08360, DCP1, BON3, AT1G04677, AT1G04683, AT1G08950, CAX11, AT1G09170, AT1G09176,
AT1G09370, AT1G04697, AT1G09390, AT1G09470, AT1G09480, AT1G09490, AT1G09500, PIF3, MYB61, GLP5, ECT11, LRR XI-23, BCAT-2, AT1G10140, AT1G10225, ADL6, AT1G10300, GSTU18, AT1G10417, ARR4, Pol{lambda}, XTH33, AT1G10586, AT1G10690, AT1G10745,
TIF3H1, AT1G10850, LOV1, MLO4, AT1G11010, AT1G11020, AT1G11100, AT1G11110, AT1G11112, SD1-13, AT1G11362, AT1G11370, AT1G04847, AT1G11410, AT1G11572, AT1G04873, SS3, AT1G11780, AT1G11820, AT1G11925, AT1G11940, AT1G11950, AT1G11960, AT1G11970, AT1G12015,
AT1G04923, LRX1, AT1G12070, FMO GS-OX5, AT1G12180, KEU, AT1G12460, AT1G12570, PEPKR1, AT1G04967, AFB3, AT1G12960, PIRL3, AT1G13000, AT1G13010, CYP71B2, AT1G04997, AT1G13340, AT1G13390, AT1G13480, AT1G13485, AT1G13490, AT1G13520, AT1G13540, AAPT1,
LAG13, PSK1, AT1G13650, AT1G13680, AT1G13830, QUL1, VIK, FUT6, AT1G14185, AT1G14200, AT1G14205, AT1G14260, AT1G05067, AT1G05073, AT1G14640, AT1G14820, NUP155, NUDT18, PCR2, AT1G15030, AT1G05147, GAT1_2.1, PSS1, AT1G15120, ABCG35,
SHH1, AT1G15400, AT1G15405, AT1G15410, AT1G15415, AT1G15420, AT1G15430, AT1G15480, AT1G15610, AT1G15620, AVP1, ATPC2, AT1G15710, AT1G15757, WAKL7, AT1G16100, WAKL6, AT1G05217, WAKL5, RAD23A, AT1G16210, AT1G16220, AT1G16290, GAPCP-2, MC8,
AT1G16430, AT1G16515, AT1G16520, AT1G05263, AT1G16760, UBC36, EBS3, AT1G17010, AT1G05297, ICR1, GSTU24, GSTU25, AT1G17232, RTFL11, AlaAT1, AT1G17300, UBP1B, AT1G05313, AT1G17450, ELF4-L4, TRFL3, AT1G17500, AT1G17545, HAB2, AT1G17610,
AT1G17830, AT1G05373, AT1G05377, MIR159b, RABA6b, SLP2, AT1G18740, AT1G05417, AT1G05423, AT1G05427, AT1G05433, AT1G18745, AGL65, NRP2, AT1G18810, CDPK1, AT1G05473, JAZ1, AT1G19190, AT1G19240, AT1G05493, AT1G05497, AT1G19373, AT1G19376, AT1G19380,
AT1G19460, AT1G19480, PDF1.4, AT1G19650, CNGC8, AT1G05533, SYTB, AT1G20290, AT1G20300, COR47, ERD10, AT1G20460, OPCL1, AT1G20515, CYCB2;3, CAT3, AT1G20670, AT1G20890, CDKB2;2, SPL14, AT1G05623, AT1G21070, AT1G21080, WAK1, AT1G21280,
AT1G05657, AT1G21370, AT1G05663, AT1G05667, U6atac2, emb2170, AT1G21395, SWI3C, OGG1, AT1G21722, AT1G21730, AT1G05727, AT1G22180, AT1G22190, ATL15, PATL2, AT1G22660, AT1G22680, AT1G22690, AT1G23200, AT1G23201, MMZ1, AT1G23500, PERK12, SRO2,
AT1G23560, AT1G05827, AT1G23830, AT1G24130, AT1G05857, AT1G24145, AT1G24147, AT1G24159, LGT9, AT1G24267, AT1G24270, AT1G24320, AT1G24330, AT1G24480, AT1G24485, AT1G24530, ZFP7, AT1G05907, AT1G05913, AT1G05917, MAP70-2, CES, AT1G25480, TEM1, AT1G05993,
AT1G05997, AT1G26235, AT1G26390, AT1G26720, AT1G06013, AT1G26730, AT1G26920, AT1G26970, AT1G27030, AT1G27100, AT1G27170, AT1G27190, AT1G06047, AT1G27200, AT1G06053, AT1G27210, AT1G27290, AT1G27350, SPL11, SPL10, TAF4B, SAT32, AT1G27890, LTPG1, ECT9,
DPL1, GH3.17, PUP1, AT1G28250, AT1G28280, DYL1, ERF12, ERF11, NSL1, AT1G28390, HSL1, GRX480, AT1G28580, AT1G28980, AT1G28990, AT1G29010, AT1G29060, AT1G29357, AT1G29630, AT1G29740, RKF1, AT1G29760, AT1G29880, RWA4, AT1G29960,
AT1G29980, MNS3, nMAT1, AT1G30050, NUDX25, INT2, CIPK23, AT1G30320, ERD4, ABCC1, AT1G30440, AT1G30550, G3Pp3, AT1G30660, AT1G30830, RSH4, AT1G30990, KUP10, AT1G06417, AT1G31175, AT1G06423, PP2-A9, LBD4, RUB1, AT1G31540,
NIP3;1, AT1G06473, AT1G06483, AT1G06533, RCD1, PRS2, AT1G32460, AT1G06573, MYC2, AT1G32710, AT1G06627, AT1G06633, AT1G32920, AT1G32928, AT1G06637, SBT3.3, AT1G33102, AT1G33260, TPR9, AT1G06677, AT1G33612, CYP76C5, AT1G33760, IP5PI, AT1G34150,
CYP94D1, AT1G34580, AGP5, AT1G35435, FBH1, HOS10, AT1G35516, CINV1, AT1G35610, AT1G35830, AT1G36350, AT1G07013, SKS6, LCV2, RAP2.6, AT1G44020, AAP5, ILL6, AT1G44960, AT1G07287, TRX5, AT1G45170, AT1G45180, AGL97, CYCA3;2,
AT1G47480, AT1G07397, PUP19, SERPIN1, AT1G47740, AT1G47830, ECT7, AT1G48200, AT1G48210, AT1G48280, AT1G07487, AT1G48450, AT1G48460, ATHAL3B, AT1G48953, AT1G48960, AT1G48970, AT1G48980, AT1G49000, AT1G49020, AT1G49030, AT1G49180, AT1G49200, AT1G49490, CXE5,
AT1G49730, PUB26, AT1G49900, AT1G50180, AT1G50590, SCL5, PRK5, AT1G50630, ERF3, AT1G07673, AT1G50730, AT1G50740, AT1G07703, ETFALPHA, AT1G50950, AT1G51270, AT1G07733, AT1G07737, AT1G07743, AT1G51400, AT1G51402, SPP1, AT1G51540, AT1G51645, MKK4,
4CL1, IOS1, AT1G51840, RHS6, AT1G51890, AT1G07773, AT1G52110, AT1G52245, PDIL1-5, AT1G52710, AT1G52720, AT1G52780, AT1G52857, SPA4, AT1G53163, ATMAP4K ALPHA1, AT1G53200, AT1G53210, TTL1, AT1G53380, ABCG24, AT1G53610, AT1G07917, AT1G53620, AT1G53660,
SRF6, RPT1A, PME1, CCX4, AT1G54410, AT1G54420, AT1G54650, AT1G07983, GAMMA-H2AX, AT1G54700, AT1G54740, AT1G54890, AT1G08047, AT1G55270, AT1G55365, NDF5, AT1G55530, sks14, sks12, AT1G08063, AT1G55830, AT1G55840, AT1G55980, AT1G56130, AT1G56210,
AT1G56225, PP2-B13, AT1G08127, AT1G56553, MYB50, AT1G57610, AT1G57690, CYP96A15, AT1G08183, AT1G57830, SK42, AT1G57906, TCP8, ZW9, ZF14, TPR6, ZCF37, AT1G59710, AT1G59865, PEN3, AT1G59880, AT1G08277, AT1G60000, MIR426, AT1G08307,
AT1G60130, PUB19, PANK1, GolS4, ABC4, AT1G60630, AT1G60840, SCRL4, SCRL5, AT1G61050, AT1G61190, AT1G61350, AT1G61370, AT1G61475, AT1G61480, AT1G61490, AT1G61550, AT1G61562, AT1G61640, AT1G61740, BGLU45, AT1G08433, AT1G61910, ATG8C, PTR6,
SLAH4, AT1G08487, AT1G62270, AT1G62290, WRKY6, AT1G62310, AT1G62422, AT1G62520, AT1G62870, MIR5652, AT1G63240, CLE14, AT1G63370, AT1G63380, HMA5, RHS8, AT1G63580, YDA, AT1G63820, AT1G63830, RLM1, RTNLB3, DAA1, AT1G64120, AT1G64130,
AT1G64380, AT1G64610, BDG1, AT1G64850, SIGA, CYP89A5, KOR2, AT1G65710, cICDH, AT1G08797, AT1G65985, ZFP4, MMD1, AT1G08817, BGLU21, WRKY67, AT1G66620, LUP5, RBCS1A, AT1G08913, HAC2, AT1G08923, GLOX1, AT1G67310, AT1G67328,
AT1G67340, AT1G67350, AT1G67410, AT1G67480, AT1G67530, AT1G67590, AT1G67785, AT1G67792, AT1G67855, AT1G67856, AT1G67865, AT1G67880, AT1G67900, AT1G67930, ABCI17, CCOAMT, AT1G68070, AT1G68080, AT1G68110, AT1G68140, WRKY9, AT1G68160, AT1G68330, AT1G08977, AT1G68340,
AT1G68350, ARG1, AT1G68470, PSRP3/1, AT1G68770, CLE12, RAV2, AT1G68920, WRKY57, AT1G69330, AT1G69340, AGO7, AT1G69480, NAP, CYP704B1, AT1G69570, WRKY36, AT1G09117, AT1G69818, AT1G69890, GSTU12, PP2A, AT1G70080, AT1G70130, FH8,
AT1G70185, AT1G70209, KUP6, AT1G70400, AT1G09187, AT1G70500, TAA1, HWI1, AT1G70740, MLP34, AT1G70900, AT1G09217, MYBL2, AT1G71110, AT1G71150, SAG18, AT1G71320, PFI, AT1G71828, SERK1, AT1G71866, AT1G72240, AT1G72250, ERO1, PSY1R,
PUM23, ALAAT2, AT1G09313, LOX4, AT1G72740, TIM23-2, AT1G72755, AT1G72760, AT1G72780, AT1G72790, AT1G72900, PS2, CLE1, GER1, AT1G73530, NUDT21, AT1G73610, MPK15, TAF2, SS2, TRM4, AT1G09427, RLP16, AT1G74205, GDPD5,
AT1G74330, AT1G09437, NRP1, AT1G74570, AT1G74580, MYB31, AT1G74750, AT1G74870, AT1G74940, TIFY10B, AT1G75000, ARC3, LPAT4, AT1G75140, AT1G09533, AT1G75163, AT1G75295, AUL1, BBD1, bZIP44, BLH11, AT1G75550, AT1G75620, LQY1, HVA22G,
GASA1, AT1G75810, LCR67, CPK29, CDSP32, PETE1, PHT1;9, AT1G76460, AT1G76465, HMG1, AT1G76550, AT1G76570, AT1G76660, OPR2, AT1G09637, AT1G76700, GT2, AT1G76970, AT1G76994, SKP2B, AT1G77138, STP14, AT1G77220, AT1G77260, AT1G77270,
AT1G77280, AT1G09723, AT1G77400, PDIL1-2, AT1G09737, AT1G77620, LYM3, AT1G77700, AGL66, AT1G78010, AT1G09773, AT1G78040, AT1G78070, AT1G78210, AT1G78420, SPS1, LZF1, AT1G78895, VHA-A, AT1G78915, VP2, HAC1, AT1G79030, BRG2, AT1G79190,
MC4, NHX6, AT1G79640, WAKL10, AT1G79720, AT1G09937, OFP14, AT1G80130, AT1G80165, AT1G80180, PSF1, NTT1, GA3OX2, AT1G80380, AT1G80400, AT1G80625, PDE318, CCR2, WRKY40, J8, AT1G80950, AT1G80960, RHA2B, AT2G01300, AT2G01310,
AT2G03985, PIN4, AT2G01422, MLP328, MLP329, AT2G04005, AT2G01600, AT2G01820, TOM3, PP2-B10, AT2G02370, GSTZ1, AT2G02455, AT2G02570, CYP71B9, AT2G04255, AT2G02730, ARPN, SUT2, AT2G02960, AT2G03010, AT2G03020, AT2G03250, WRKY3, AT2G03390,
AT2G03410, PAP9, UPS2, AT2G03690, AT2G03700, AT2G04555, AT2G03955, AT2G04635, DTX1, AT2G04050, AT2G04070, AT2G04100, AT2G04115, AT2G04725, AT2G04300, AT2G04410, AT2G04420, AT2G04495, AT2G04860, ZAP1, AT2G05518, GRP-3, AT2G05810, AT2G05812, AT2G06025,
PLA2-ALPHA, AT2G09970, AT2G10608, AT2G11891, AT2G13550, AT2G13555, NAD-ME1, SERK4, AGL44, AT2G14290, AT2G14635, AT2G14910, AT2G15220, AT2G06415, AT2G15340, NRPB3, AT2G15780, AT2G15950, BLH7, AT2G06625, PAP10, ASE1, AT2G16594, AT2G16595, AT2G06745,
AT2G06755, AT2G16730, IDH2, AT2G17140, AT2G17150, AT2G17160, AT2G06905, AT2G06935, NTRA, MLO8, TRM26, HMGB4, cPT1, AT2G17600, AT2G17630, STY8, AT2G17710, AT2G17723, TAF14, AT2G07035, AT2G18090, MPK7, AT2G18210, APC10, HBI1,
AT2G18310, AT2G18320, GUT15, AT2G18560, GGPS4, AT2G18770, AT2G18910, AT2G18940, HPT1, HA1, AT2G18969, AT2G18970, PIRL6, AT2G19650, AT2G19790, HXK2, AT2G20110, LCV1, RPT2b, AT2G20320, AAS, MUR3, AT2G20560, AT2G20720, EXPB1,
AT2G20780, AT2G20784, AT2G20830, AT2G20835, AT2G20940, AT2G20950, AT2G21120, AT2G21188, AT2G21230, SAE2, AT2G21500, AT2G21520, PE11, RNR1, AT2G21930, SK1, AT2G22220, AT2G22230, AT2G22270, CYP79B3, AT2G22426, PFK5, AT2G07840, AT2G22760, HAT9,
AT2G22820, AT2G22905, NAGS1, SCPL11, GH3.3, AT2G23200, MYB70, MIR5016, NAPRT2, AT2G23450, AT2G23520, MES3, AT2G07935, AT2G23680, LYK4, TET8, QWRF4, ASG1, AT2G24130, CYP71B6, AT2G24195, LAP1, WRKY17, AT2G24600, AT2G24735,
CIPK16, AT2G25200, AT2G25300, AT2G25305, AT2G25310, AT2G25312, AT2G25355, AT2G25460, RLP21, DBP1, AT2G25625, AT2G25760, ALPHA-VPE, AT2G26240, KCS10, ARSK1, Iqd4, PIP5K3, RPN13, AT2G26600, SPX2, AT2G08155, AT2G08160, BAS1, AT2G26730,
SEH, AT2G26970, COPT6, CYP705A8, EIL1, AT2G27310, AT2G27420, AT2G27590, SKD1, AT2G27650, CKS1, AT2G28120, FRU, AT2G08240, ATCHX7, AT2G08250, AT2G28270, AT2G28450, AT2G28460, RAP2.7, RAD51B, AT2G08290, AT2G28710, AT2G28940, AT2G28960,
AT2G28970, RBL1, AT2G29065, RTFL2, TRI, SMO2-2, TOPP1, GSTU5, AT2G29452, GSTU3, AT2G29485, AT2G29995, AT2G30000, TBL45, MAPKKK14, EMB3147, LBD13, AT2G30385, OFP2, AT2G08395, AT2G08400, AT2G30530, AT2G30650, AT2G30660, AT2G30710,
AT2G30760, AT2G30766, AT2G30780, AT2G30810, AT2G30820, SWAP70, AT2G30925, AT2G30930, SKdZeta, AT2G30984, AT2G31005, AT2G31010, AT2G31018, AT2G31090, LSH3, AT2G31220, ERF15, GLX2-5, AT2G08435, AT2G31390, AT2G31410, AT2G31420, GPX2, AT2G31580, AT2G31585,
LCR76, CNX2, AT2G32000, AT2G32020, AT2G32030, PUR ALPHA-1, AT2G32090, AT2G32200, AT2G32295, MYB101, AT2G08520, AT2G32470, AT2G32520, CSLB03, CSLB04, AT2G32580, AT2G08535, RLP22, ATP3, RLP26, NSP2, RLP28, AT2G33180, SUVH2, AT2G33950,
AT2G33960, AT2G33970, AT2G34000, TBL37, AT2G34160, CIPK13, AT2G34250, AT2G34330, AGL29, CYP710A1, AT2G34655, PHB, NF-YA4, AT2G08705, EDA18, CAT5, AT2G34970, AT2G34990, GlcNAc1pUT2, AT2G08710, AT2G35170, AT2G35250, AT2G35260, PLL1, AT2G35390,
AT2G35410, SRO1, DAD2, AT2G35730, AT2G35733, AT2G35760, AT2G35765, AT2G35820, AT2G35830, NHL12, YLS9, HVA22J, TIM44-2, AT2G36200, AT2G36210, TRM27, FBA6, AT2G36560, AT2G36580, AT2G08805, ProT3, AT2G36600, AT2G36690, ACR10, AT2G36950,
AT2G08845, TKI1, PAL1, AT2G08850, RD28, AT2G37370, AT2G08870, AT2G37470, AT2G37480, AT2G37520, AT2G37530, AT2G37580, AT2G37650, AT2G37670, AT2G37810, AT2G37880, emb1513, COPT4, AT2G38010, IRX12, AT2G38152, AT2G38255, AMT2, PYL4, TBL34,
MIR390a, AGT3, AT2G38480, AT2G38500, AT2G38630, HTA8, AT2G38820, AT2G38870, NF-YB1, AT2G08990, AT2G39000, NATA1, EULS3, AT2G09005, AT2G39210, AT2G09025, EXO70H2, AT2G39415, TRM18, BIK1, TAS1C, EXPA4, AT2G09065, RNS2, AT2G39865,
MYB25, MIR393a, AT2G09100, HSPRO2, AT2G40004, AT2G40008, CZF1, AT2G40165, AT2G09180, AT2G09185, AT2G09190, AT2G40765, AT2G40920, AT2G40990, AT2G40995, CAMBP25, AT2G41130, AT2G41170, AT2G41250, AT2G09240, WIH2, SFGH, GPDHC1, AT2G09290, MIZ1,
AT2G09305, AT2G41710, AT2G41810, AT2G41830, CPK14, AT2G41905, AT2G41920, AT2G09320, PLDBETA1, AT2G42020, AT2G42060, AT2G42310, AT2G42340, AT2G42350, AT2G42450, TTL3, MAX2, AT2G42940, AT2G42950, AT2G42980, AT2G43090, AT2G43140, AT2G09460, AT2G09465, TI1,
AT2G43580, AT2G43620, AT2G43630, SSI2, AT2G43730, AT2G09500, AT2G43780, MPK6, AT2G43870, AT2G43890, MLO15, AT2G44130, AT2G44198, AT2G44200, AT2G44370, AT2G44420, AT2G44581, AT2G44760, AT2G09575, CYP704A1, ASG3, AT2G45040, AT2G45060, SEC61 BETA, AT2G45120
